Organism: Homo sapiens
Source: Rat Genome Database Pathway Ontology annotations
Evidence codes: IEA electronic annotation; ISO sequence orthology; TAS traceable author statement

Genes annotated directly (21):
- CASP8AP2 (caspase 8 associated protein 2): TAS PMID:21784126
- CREBBP (CREB binding lysine acetyltransferase): TAS PMID:21784126
- DAXX (death domain associated protein): TAS PMID:21784126
- DHX9 (DExH-box helicase 9): TAS PMID:21784126
- ELL (elongation factor for RNA polymerase II): TAS PMID:21784126
- FAF1 (Fas associated factor 1): TAS PMID:21784126
- FKBP4 (FKBP prolyl isomerase 4): TAS PMID:21784126
- FKBP5 (FKBP prolyl isomerase 5): TAS PMID:21784126
- HSP90AA1 (heat shock protein 90 alpha family class A member 1): TAS PMID:21784126
- HSP90AB1 (heat shock protein 90 alpha family class B member 1): TAS PMID:21784126
- JAK2 (Janus kinase 2): ISO PMID:15932931
- NCOA1 (nuclear receptor coactivator 1): TAS PMID:21784126
- NCOA2 (nuclear receptor coactivator 2): TAS PMID:21784126
- NCOR1 (nuclear receptor corepressor 1): TAS PMID:21784126
- NCOR2 (nuclear receptor corepressor 2): TAS PMID:21784126
- NFYC (nuclear transcription factor Y subunit gamma): TAS PMID:21784126
- NR3C2 (nuclear receptor subfamily 3 group C member 2): TAS PMID:21784126; IEA from KEGG
- PIAS1 (protein inhibitor of activated STAT 1): TAS PMID:21784126
- PPARGC1A (PPARG coactivator 1 alpha): TAS PMID:21784126
- PTGES3 (prostaglandin E synthase 3): TAS PMID:21784126
- UBE2I (ubiquitin conjugating enzyme E2 I): TAS PMID:21784126

Genes annotated directly: IEA from KEGG (41):
ATP1A1, ATP1A2, ATP1A3, ATP1A4, ATP1B1, ATP1B2, ATP1B3, ATP1B4, FXYD2, FXYD4, HSD11B1, HSD11B2, IGF1, INS, INSR, IRS1, IRS2, IRS4, KCNJ1, KRAS, MAPK1, MAPK3, NEDD4L, NHERF2, PDPK1,
PIK3CA, PIK3CB, PIK3CD, PIK3CG, PIK3R1, PIK3R2, PIK3R3, PIK3R5, PRKCA, PRKCB, PRKCG, SCNN1A, SCNN1B, SCNN1G, SFN, SGK1

Pathway: aldosterone signaling pathway
Aldosterone signaling through the mineralocorticoid receptor plays an important role in the balance of fluids and electrolytes in the body. Its biosynthesis is primarily regulated by the renin-angiotensin system and potassium ions concentration.
Identifier: PW:0000568
Parent terms: is a transcription factor mediated signaling pathway; is a mineralocorticoid signaling pathway; is a transcription pathway via transcription factor mediated signaling
